cataract 31 multiple types
Rattus norvegicus, Rat Genome Database disease ontology annotations

A cataract that has material basis in heterozygous mutation in the CHMP4B gene on chromosome 20q11.

Identifier: DOID:0110265
Synonyms: CHMP4B-RELATED DISORDER; CPP3; CTPP3; CTRCT31; posterior polar cataract 3
Parent terms: is a autosomal dominant disease; is a cataract
Evidence codes: ISO sequence orthology

Genes annotated directly (1):
- Chmp4b (charged multivesicular body protein 4B): ISO from CTD; ISO from OMIM; ISO from ClinVar PMID:17701905
